uracil catabolic process
Danio rerio, Gene Ontology annotations

The chemical reactions and pathways resulting in the breakdown of uracil, 2,4-dioxopyrimidine, one of the pyrimidine bases occurring in RNA, but not in DNA.

Identifier: GO:0006212
Synonyms: uracil breakdown; uracil catabolism; uracil degradation
Parent terms: is a pyrimidine nucleobase catabolic process; is a uracil metabolic process
Aspect: biological process
Evidence codes: IBA biological aspect of ancestor; ISS sequence or structural similarity

Genes annotated directly (1):
- dpydb (dihydropyrimidine dehydrogenase b): involved in, ISS; IBA
